Cortisol synthesis and secretion
Mus musculus, miEAA, KEGG mature

microRNAs (124):
- mmu-miR-425-5p
- mmu-miR-671-3p
- mmu-miR-140-5p
- mmu-miR-669c-3p
- mmu-miR-15b-5p
- mmu-miR-466a-3p
- mmu-miR-1968-5p
- mmu-miR-7217-5p
- mmu-miR-124-3p
- mmu-miR-1941-5p
- mmu-miR-1195
- mmu-miR-15a-5p
- mmu-miR-466f-3p
- mmu-miR-683
- mmu-miR-27a-5p
- mmu-miR-181a-5p
- mmu-miR-466k
- mmu-miR-497a-5p
- mmu-miR-223-3p
- mmu-miR-342-3p
- mmu-miR-216a-5p
- mmu-miR-3090-3p
- mmu-miR-136-5p
- mmu-miR-142a-3p
- mmu-miR-669f-3p
- mmu-miR-466d-5p
- mmu-miR-3089-5p
- mmu-miR-3087-3p
- mmu-miR-335-3p
- mmu-miR-377-3p
- mmu-miR-1943-5p
- mmu-miR-324-3p
- mmu-miR-297b-5p
- mmu-miR-466g
- mmu-miR-669m-3p
- mmu-miR-7026-5p
- mmu-miR-195a-5p
- mmu-miR-3071-5p
- mmu-miR-742-3p
- mmu-miR-590-3p
- mmu-miR-10a-3p
- mmu-miR-297c-5p
- mmu-miR-466q
- mmu-miR-346-5p
- mmu-miR-6927-3p
- mmu-miR-883a-3p
- mmu-miR-301b-3p
- mmu-miR-1912-3p
- mmu-miR-7042-3p
- mmu-miR-26a-5p
- mmu-miR-1190
- mmu-miR-19b-3p
- mmu-miR-669g
- mmu-miR-24-3p
- mmu-miR-186-5p
- mmu-miR-1199-5p
- mmu-miR-503-5p
- mmu-miR-362-5p
- mmu-miR-694
- mmu-miR-129-2-3p
- mmu-miR-7013-3p
- mmu-miR-467g
- mmu-miR-758-3p
- mmu-miR-133a-3p
- mmu-miR-207
- mmu-miR-3064-5p
- mmu-miR-3097-3p
- mmu-miR-451a
- mmu-miR-182-5p
- mmu-miR-3100-3p
- mmu-miR-149-5p
- mmu-miR-17-5p
- mmu-miR-185-5p
- mmu-miR-322-5p
- mmu-miR-3067-5p
- mmu-miR-5119
- mmu-miR-1941-3p
- mmu-miR-6951-5p
- mmu-miR-703
- mmu-miR-466e-3p
- mmu-miR-153-3p
- mmu-miR-129-1-3p
- mmu-miR-190a-5p
- mmu-miR-297b-3p
- mmu-miR-3470b
- mmu-miR-134-5p
- mmu-miR-340-5p
- mmu-miR-7a-5p
- mmu-miR-7035-3p
- mmu-miR-684
- mmu-miR-187-3p
- mmu-miR-3473a
- mmu-miR-297a-5p
- mmu-miR-3098-3p
- mmu-miR-764-3p
- mmu-miR-345-3p
- mmu-miR-542-3p
- mmu-miR-466m-3p
- mmu-miR-466n-3p
- mmu-miR-16-5p
- mmu-miR-717
- mmu-miR-467f
- mmu-miR-3085-3p
- mmu-miR-466d-3p
- mmu-miR-34b-5p
- mmu-miR-3078-5p
- mmu-miR-6945-3p
- mmu-miR-883b-3p
- mmu-miR-7233-3p
- mmu-miR-1929-5p
- mmu-miR-466o-3p
- mmu-miR-1907
- mmu-miR-34b-3p
- mmu-miR-380-3p
- mmu-miR-3065-5p
- mmu-miR-1264-3p
- mmu-miR-3572-3p
- mmu-miR-7648-5p
- mmu-miR-7b-5p
- mmu-miR-466i-5p
- mmu-miR-9-5p
- mmu-miR-1b-5p
- mmu-miR-882
- mmu-miR-466l-5p
